Organism: Drosophila melanogaster
Source: Gene Ontology annotations
Aspect: biological process
Evidence codes: IMP mutant phenotype

Genes annotated directly (1):
- Rab11 (Rab11): involved in, IMP PMID:17914057

GO term: Golgi vesicle fusion to target membrane
The joining of the lipid bilayer membrane around a Golgi transport vesicle to the target lipid bilayer membrane.
Identifier: GO:0048210
Synonyms: Golgi-derived vesicle fusion to target membrane
Parent terms: is a vesicle fusion; part of Golgi vesicle transport
